Anti-Complement factor H antibody positivity
Homo sapiens, Human Phenotype Ontology gene annotations

The presence of autoantibodies (immunoglobulins) in the blood circulation that react against complement factor H.

Identifier: HP:0034001
Synonyms: CFH autoantibodies
Parent terms: is a Anti-complement component antibody positivity

Genes with this phenotype in their diseases (1):
- DGKE (diacylglycerol kinase epsilon): Immunoglobulin-mediated membranoproliferative glomerulonephritis (ORPHA:329903, occasional)
